Organism: Homo sapiens
Source: MSigDB 2026.2.Hs, GO molecular function

Members (22):
- AADAT (aminoadipate aminotransferase)
- ABAT (4-aminobutyrate aminotransferase)
- ACCS (1-aminocyclopropane-1-carboxylate synthase homolog (inactive))
- ACCSL (1-aminocyclopropane-1-carboxylate synthase homolog (inactive) like)
- AGXT (alanine--glyoxylate aminotransferase)
- AGXT2 (alanine--glyoxylate aminotransferase 2)
- BCAT1 (branched chain amino acid transaminase 1)
- BCAT2 (branched chain amino acid transaminase 2)
- CISD1 (CDGSH iron sulfur domain 1)
- GFPT1 (glutamine--fructose-6-phosphate transaminase 1)
- GFPT2 (glutamine--fructose-6-phosphate transaminase 2)
- GOT1 (glutamic-oxaloacetic transaminase 1)
- GOT1L1 (glutamic-oxaloacetic transaminase 1 like 1)
- GOT2 (glutamic-oxaloacetic transaminase 2)
- GPT (glutamic--pyruvic transaminase)
- GPT2 (glutamic--pyruvic transaminase 2)
- KYAT1 (kynurenine aminotransferase 1)
- KYAT3 (kynurenine aminotransferase 3)
- MGAT4A (alpha-1,3-mannosyl-glycoprotein 4-beta-N-acetylglucosaminyltransferase A)
- OAT (ornithine aminotransferase)
- PSAT1 (phosphoserine aminotransferase 1)
- TAT (tyrosine aminotransferase)

Gene list: GOMF_TRANSAMINASE_ACTIVITY
transaminase activity
Exact source: GO:0008483
